GOBP_STRIATED_MUSCLE_CELL_PROLIFERATION
Homo sapiens, MSigDB 2026.2.Hs, GO biological process

striated muscle cell proliferation

Exact source: GO:0014855

Members (58):
ABL1 AKIRIN1 ANGPT1 BMP10 BMPR1A CCNB1 CDK1 CFLAR DIPK2A EPHB1 ERBB4 FES FGF2 FGFR2 FOS GLI1 JAK2 KCNK2 KRAS MEF2C MEGF10 MIR1-1 MIR199A1 MIR199B MIR19B1
MIR200B MIR204 MIR222 MIR509-1 MIR548C MIR590 MIR873 MSTN MYB MYOG NDRG4 NOG NOTCH1 NRG1 PIM1 PPARD RBP4 RBPJ RUNX1 SIX1 SIX5 SKI STAT3 TBX2 TBX20
TBX5 TGFB2 TGFBR1 TGFBR3 TP73 VGLL4 YAP1 ZFPM2
